Organism: Homo sapiens
Source: TargetScan Human 7.2
Method: predicted from conserved seed matches in 3' UTRs; 8mer sites are usually the strongest, then 7mer-m8 and 7mer-A1

Predicted targets whose best site is 7mer-a1 (98):
- CARMIL1 (capping protein regulator and myosin 1 linker 1)
- NR3C1 (nuclear receptor subfamily 3 group C member 1)
- TMEM63B (transmembrane protein 63B)
- NFIB (nuclear factor I B)
- MAP4K4 (mitogen-activated protein kinase kinase kinase kinase 4)
- CCNYL1 (cyclin Y like 1)
- IRF4 (interferon regulatory factor 4)
- PPARGC1A (PPARG coactivator 1 alpha)
- AKT3 (AKT serine/threonine kinase 3)
- COBLL1 (cordon-bleu WH2 repeat protein like 1)
- PTCHD1 (patched domain containing 1)
- MED13L (mediator complex subunit 13L)
- TMEM11 (transmembrane protein 11)
- USP54 (ubiquitin specific peptidase 54)
- MIDEAS (mitotic deacetylase associated SANT domain protein)
- KDM5C (lysine demethylase 5C)
- PRG4 (proteoglycan 4)
- ELL (elongation factor for RNA polymerase II)
- ATXN1L (ataxin 1 like)
- CIITA (class II major histocompatibility complex transactivator)
- ALDH1A3 (aldehyde dehydrogenase 1 family member A3)
- PFKM (phosphofructokinase, muscle)
- TFRC (transferrin receptor)
- PLD2 (phospholipase D2)
- RPA1 (replication protein A1)
- BCAT1 (branched chain amino acid transaminase 1)
- CAND1 (cullin associated and neddylation dissociated 1)
- RAB11A (RAB11A, member RAS oncogene family)
- LIMK2 (LIM domain kinase 2)
- SLC35F1 (solute carrier family 35 member F1)
- NFKBIE (NFKB inhibitor epsilon)
- SGK3 (serum/glucocorticoid regulated kinase family member 3)
- APBB2 (amyloid beta precursor protein binding family B member 2)
- MTMR9 (myotubularin related protein 9)
- LRRC8A (leucine rich repeat containing 8 VRAC subunit A)
- ANTXR2 (ANTXR cell adhesion molecule 2)
- PABIR1 (PP2A Aalpha (PPP2R1A) and B55A (PPP2R2A) interacting phosphatase regulator 1)
- RBM7 (RNA binding motif protein 7)
- QRICH1 (glutamine rich 1)
- BCLAF1 (BCL2 associated transcription factor 1)
- SLA (Src like adaptor)
- GATC (glutamyl-tRNA amidotransferase subunit C)
- UCHL3 (ubiquitin C-terminal hydrolase L3)
- NFAT5 (nuclear factor of activated T cells 5)
- WDR45B (WD repeat domain 45B)
- FLJ20373
- TMEM33 (transmembrane protein 33)
- ZNF579 (zinc finger protein 579)
- USP37 (ubiquitin specific peptidase 37)
- TOM1L2 (target of myb1 like 2 membrane trafficking protein)
- CDK19 (cyclin dependent kinase 19)
- ZFPL1 (zinc finger protein like 1)
- KRAS (KRas proto-oncogene, GTPase)
- ENSG00000111780
- NEGR1 (neuronal growth regulator 1)
- RABEP2 (rabaptin, RAB GTPase binding effector protein 2)
- KLHL18 (kelch like family member 18)
- RAB12 (RAB12, member RAS oncogene family)
- HERPUD1 (homocysteine inducible ER protein with ubiquitin like domain 1)
- PIP4P2 (phosphatidylinositol-4,5-bisphosphate 4-phosphatase 2)
- RSF1 (remodeling and spacing factor 1)
- PCNP (PEST proteolytic signal containing nuclear protein)
- WDR41 (WD repeat domain 41)
- HS3ST5 (heparan sulfate-glucosamine 3-sulfotransferase 5)
- C8orf44-SGK3 (C8orf44-SGK3 readthrough)
- IRF1 (interferon regulatory factor 1)
- CADM2 (cell adhesion molecule 2)
- AEBP2 (AE binding protein 2)
- YWHAE (tyrosine 3-monooxygenase/tryptophan 5-monooxygenase activation protein epsilon)
- TP53INP1 (tumor protein p53 inducible nuclear protein 1)
- SMURF1 (SMAD specific E3 ubiquitin protein ligase 1)
- DOCK7 (dedicator of cytokinesis 7)
- ETV1 (ETS variant transcription factor 1)
- EEA1 (early endosome antigen 1)
- SLC2A1 (solute carrier family 2 member 1)
- ACTR1A (actin related protein 1A)
- TNFRSF1A (TNF receptor superfamily member 1A)
- SNX12 (sorting nexin 12)
- TTK (TTK protein kinase)
- FAM8A1 (family with sequence similarity 8 member A1)
- KPNA4 (karyopherin subunit alpha 4)
- FBXO25 (F-box protein 25)
- NXF1 (nuclear RNA export factor 1)
- RAD23B (RAD23 nucleotide excision repair protein B)
- ABI2 (abl interactor 2)
- DRGX (dorsal root ganglia homeobox)
- EGLN1 (egl-9 family hypoxia inducible factor 1)
- DIP2A (DIP2 acetate--CoA ligase A)
- DCAF12 (DDB1 and CUL4 associated factor 12)
- NUP35 (nucleoporin 35)
- CACUL1 (CDK2 associated cullin domain 1)
- TMED7 (transmembrane p24 trafficking protein 7)
- PCDH17 (protocadherin 17)
- NR5A2 (nuclear receptor subfamily 5 group A member 2)
- RNF24 (ring finger protein 24)
- MEIS1 (Meis homeobox 1)
- BMPR1A (bone morphogenetic protein receptor type 1A)
- TIMP3 (TIMP metallopeptidase inhibitor 3)

Predicted targets whose best site is 7mer-m8 (233):
ABL2 ACSL1 ACVR1 ADCY9 AFF4 ANKRD11 ANKRD28 AP5M1 APC ARF4 ARHGEF2 ARID4A ARID5B ARK2N ATG16L1 ATP2A2 ATP2B2 ATRN AVPI1 BAZ1A BNC2 BOD1 BRWD1 BTBD7 C6orf62
CA5B CAMSAP2 CANX CASK CCDC120 CCNJ CELF1 CEP170 CERT1 CHMP3 CHURC1-FNTB CLCC1 CLIC4 CLOCK CLTA CLYBL CNN3 COPG1 CPEB2 CPEB4 CREB1 CRK CRTC1 CRTC3 CTLA4
CUL4A DCBLD2 DDHD1 DNAAF9 DYRK2 EDEM3 EGR2 EIF1AX ERC1 ESRRA FAM114A1 FAM177A1 FANCM FCHO2 FIZ1 FLVCR1 FNBP1L FNDC3B FNTB FOXO3 FOXO4 FUBP3 FYCO1 GAS2L3 GFI1
GFPT2 GNPTG GPR137C GPRIN3 HAUS3 HAVCR1 HEATR5A HGS HHIP HIC2 HMBOX1 HSPA4L IDH1 IER3 IL11 INPP5A IQGAP1 ITGA8 ITGB8 ITPK1 ITPRID2 JAKMIP2 JMY KCTD3 KDELR2
KDM6A KHDRBS1 KIF5B KLHDC10 KLHL11 KLHL15 LAMC1 LINS1 LPP LRRC32 MAGI1 MAP3K11 MAP4K3 MARCKS MED13 METAP1 MGAT4A MIGA1 MLLT1 MLXIP MTCH1 MTF1 MYLK NCBP1 NCK2
NCKAP1 NHLH2 PAM PARP8 PATZ1 PCNX3 PDCD6IP PDCL PDE8A PFN4 PHF6 PIK3CG PLA2G4A PLCL1 PLXNC1 PPP1R37 PPP6R3 PRLR PRR14L PRRC2B PUM1 QKI RAB11FIP2 RAB14 RAB2A
RAB40C RABEP1 RAP1GAP2 RARG RBFOX2 RBPJ RCOR1 RFX3 RIC8B RICTOR RNF103-CHMP3 RNF19A RNF38 RRBP1 RUNX1T1 RYBP SACK1D SAMD4B SCAI SETD1B SH3GLB1 SHROOM3 SIX4 SLC12A9 SLC17A5
SLC30A1 SLC38A2 SLC39A10 SLC6A11 SMAD5 SNX18 SNX2 SNX24 SP3 SPATS2 SPPL2A SPRED1 SRI STAU2 STIM2 SUCO TAB2 TASOR2 TBL1XR1 TCF20 TENT5A TET2 TFG TGFBR1 TLCD2
TLCD4 TM9SF2 TMEM115 TMEM200B TNFRSF12A TP53INP2 TRIB1 TRIM9 TRIP11 TSEN34 TTBK2 UBE2W USP6NL UTRN UTY VAMP3 VCL VEZF1 WASL WNK3 XPO1 ZCCHC14 ZDHHC9 ZFHX3 ZFYVE9
ZNF217 ZNF367 ZNF395 ZNF436 ZNF507 ZNF532 ZNF644 ZNF831

Predicted targets whose best site is 8mer (272):
ASH1L, ZBTB37, ANK2, SMURF2, PARVA, ECT2, FN1, ENAH, TRIM23, SLC25A25, THBD, SAMD4A, EIF4A1, AKAP2, SLC25A53, KHDRBS2, SH3D19, KLC2, CTNNB1, MOSMO, CDC27, APPL2, RALGPS2, HSBP1, AK4,
TRAM2, MYO10, VCAN, FBXO11, SPAG9, RNF111, H3-3B, MSI2, HIF1A, SLC7A11, TOGARAM1, KLF9, ANKS1B, DNAJC25-GNG10, ATXN1, SCUBE3, RPS6KA3, KBTBD6, SPRED2, JADE1, TSC22D2, VPS52, TLCD1, DDX6, CTNND1,
GABPA, NEXMIF, MAML1, DYNC1H1, PTPN13, DAG1, MGA, RGL2, SH2B3, PIK3C2A, OTUD4, PKN2, MAGT1, ACADL, RAB18, GRIN2B, KCTD12, UBN2, TRIM13, SLK, GPR107, PPARD, RELCH, RLIM, KDM5B,
VAMP7, RIC3, PPP2R5E, PROX1, DRAM1, HNRNPK, ANLN, E2F7, PLPP3, HECW2, CHIC1, ERLIN1, NSD3, MRAS, ATP2B1, COL24A1, PHLDB1, ZCCHC9, RRAGA, GNG10, TMEM65, HDLBP, MTFR1, FRS2, TGIF2,
KDELR1, POLR3E, PALM2AKAP2, DSTYK, BMPR2, RBMS2, RUFY2, LAPTM4A, RHOQ, ARL3, DNAJB4, PDK3, ZNF260, HDAC2, ITPKB, RAB11FIP1, PLEC, SIK2, ADRB2, FUT9, DCLK1, SETBP1, CMTM4, CETN3, NGRN,
CLEC5A, CCND1, SAMD8, CFL2, ENTR1, EMB, ELF2, DESI2, ATXN7L1, NUFIP2, CDKN1B, TNFAIP1, ANK3, ZNF275, GREM1, NLGN3, ABHD15, MEDAG, NFIA, NR3C2, WWTR1, NFIC, GPR88, ZMIZ2, ARHGAP5,
FITM2, SBDS, LPAR1, MBTD1, SNX13, TBL2, ZMYM4, COL4A1, C2CD2, LCOR, SH3GL1, CCDC88A, SLC23A2, SOS1, BRINP1, ITGA5, SMIM13, FOSL1, CACNA1E, SMAD4, ASPH, PDE12, KCNN2, DYNC1LI2, TMTC3,
TRPS1, MFSD2A, POLI, KBTBD2, TTC22, APP, GSE1, FXR1, CSNK1G3, ZFYVE16, TAOK1, IL1A, SIRT1, OSBPL3, DVL1, SUGT1, EVI5, GCNT1, FYB1, NUMB, GNG12, CDC14A, IGF1R, NAB1, BMP5,
IFNGR2, MYO1C, TOR1AIP2, RP11-1055B8.7, SLC36A1, SOCS5, ITGA4, POU2F1, KMT2A, PURB, ETV6, FRK, SIAH1, RRAS2, TCF24, ZNF827, MINDY2, ZNF687, SLC1A3, ZNF513, SPPL3, TMEM181, FOXP2, YWHAG, DAB1,
EIF5, YTHDF3, SFMBT1, TNMD, PACS2, HACD2, IPO9, GRIA1, CDC7, PDZD2, RABGAP1L, TCF4, NFASC, DAPP1, PPIG, FMR1, UBP1, GET1, NOVA1, CHD2, WIPF2, IGDCC4, DNAJC25, CCDC6, DSTN,
ALCAM, ACVR2B, RDX, CLTC, PGRMC1, TPM1, IQGAP3, IGF2BP3, STXBP5, ACVR2A, GINS2, THBS4, MARCHF1, INO80D, ZNF516, NECAP1, ARHGAP6, NSD2, EHF, YES1, USP31, PCYT1A

microRNA family: miR-142-3p.2
